bile duct disease
Homo sapiens, Harmonizome dataset GWASdb SNP-Disease Associations

Link: http://jjwanglab.org/gwasdb/gwasdb2/gwasdb2/go_trait/DOID:4138
Set type: disease
Association: gene-disease associations by manual GWAS curation
Measurement: genetic association by data aggregation from genome-wide association and other genetic association studies

Genes (85):
ABO MST1 WDR70 LOC100506272 GPR35 AK8 TCF4 HPCAL1 LY86-AS1 IL2RA GAS7 HDAC7 ADAMTS13 PLXNA4 PTPRU TMEM117 MAGI2 VPS26B MAMDC2 ITPK1 BSPRY KIRREL3 LMF1 PCBP3 TNFSF13B
ADAMTS17 PLEKHG1 VWC2L TENM4 STAM NLRP5 PSORS1C1 ADD3 STK35 TDRD5 SLC39A11 ACAD9 PRKCA RORA PRKCE SLCO3A1 ERC1 AJAP1 TNFRSF11B MTUS2 PDE1A ZPR1 GLDC LY9 THSD7A
KDM4C PEX14 TSC1 KLHL29 LRFN2 HIBADH AGBL4 PKHD1L1 CNTN4 LYZL2 GPC6 ONECUT1 GRID1 ASTN2 TTBK1 CEP85 GALNT18 SDCCAG8 LMX1B LIPK ELL CRTAC1 DLGAP2 ABCC8 RBFOX1
PPFIA2 CSMD1 PLPPR1 FBXL13 HIP1 FGF14 PTPN13 CSMD2 ADAM17 LANCL2
